Organism: Rattus norvegicus
Source: Gene Ontology annotations
Aspect: biological process
Evidence codes: IEA electronic annotation; ISO sequence orthology; ISS sequence or structural similarity

Genes annotated directly (5):
- Stx11 (syntaxin 11): involved in, ISO
- Nkd2 (NKD inhibitor of WNT signaling pathway 2): involved in, IEA; ISO
- Myh9 (myosin, heavy chain 9): involved in, ISS; ISO
- Myh10 (myosin heavy chain 10): involved in, ISS; ISO
- Trarg1 (trafficking regulator of GLUT4 (SLC2A4) 1): acts upstream of or within, ISO

Further genes annotated to more specific terms (12):
Vamp2 Snap23 Snap47 Syt1 Stx1b Snapin Stxbp1 Vamp1 Snap25 Snap29 Prrt2 Stx2

GO term: vesicle fusion to plasma membrane
Fusion of the membrane of a vesicle with the plasma membrane, thereby releasing its contents into the extracellular space.
Identifier: GO:0099500
Parent terms: is a vesicle fusion; is a exocytic process
Child terms with annotated genes: synaptic vesicle fusion to presynaptic active zone membrane (13)
